Gene list: TCF21-23034159-E13-GONADS-RAT
Species: Rattus norvegicus (genes given as human orthologs)
Database: Harmonizome dataset ChEA Transcription Factor Targets 2022
Study: PMID:23034159
Set type: transcription factor
Association: target gene-transcription factor associations from low-throughput or high-throughput transcription factor functional studies
Measurement: association by data aggregation

Genes (22):
SPSB1 VAV2 LHX6 STK3 DDAH2 SLC38A7 KLK1 VSIG8 PSMD8 BRSK1 SCX KLF6 ELMO3 TAF6 THAP11 TECTB NID2 AQP5 HSPBP1 TIMM8B TMEM95 DDX4
